# TG(24:1(15Z)/22:1(13Z)/22:6(4Z,7Z,10Z,13Z,16Z,19Z))

Organism: Homo sapiens
Source: Harmonizome dataset HMDB Metabolites of Enzymes
Set type: metabolite
Association: protein-metabolite associations by manual literature curation
Measurement: association by literature curation

Genes (34):
APOB MOGAT1 LIPG APOA4 PNLIP SLC27A1 LIPA MGLL LPL APOA1 CPT1A CETP APOE CPT2 MOGAT2 CEL CES1 PNPLA4 DGAT1 MTTP APOC3 PNLIPRP1 MOGAT3 APOA5 LIPE
LIPF PNLIPRP2 LIPC DGAT2 PLB1 PNPLA3 CD36 CPT1B P4HB

Link: http://www.hmdb.ca/metabolites/HMDB52139
